Organism: Homo sapiens
Source: miEAA, miRPathDB GO Biological process mature

microRNAs (9):
- hsa-miR-126-3p
- hsa-miR-128-1-5p
- hsa-miR-148a-3p
- hsa-miR-184
- hsa-miR-206
- hsa-miR-29a-3p
- hsa-miR-5701
- hsa-miR-9-5p
- hsa-miR-99a-5p

microRNA set: Schwann cell development
